# brompheniramine

Organism: Homo sapiens
Source: DrugCentral

Targets (5):
- SCN1A (sodium voltage-gated channel alpha subunit 1): pIC50 4.96; ion channel
- KCNH2 (potassium voltage-gated channel subfamily H member 2): pIC50 6.05; ion channel
- HRH1 (histamine receptor H1): antagonist; mechanism of action; pKi 8.218; gpcr
- SCN3A (sodium voltage-gated channel alpha subunit 3): pIC50 4.96; ion channel
- SCN2A (sodium voltage-gated channel alpha subunit 2): pIC50 4.96; ion channel
